# Nf-YA (Nuclear factor Y-box A)

Organism: Drosophila melanogaster
Source: TFLink, small-scale evidence

Targets (1):
- sev (sevenless): experimental interaction detection [REDfly]; PMID 20965965, 23213364
